microRNA set: NADSYN1
Species: Homo sapiens
Database: miEAA, NPInter mature

microRNAs (18):
hsa-miR-1252-5p hsa-miR-1260a hsa-miR-1260b hsa-miR-138-2-3p hsa-miR-146a-3p hsa-miR-146b-5p hsa-miR-151a-3p hsa-miR-151b hsa-miR-2114-3p hsa-miR-224-5p hsa-miR-299-3p hsa-miR-3131 hsa-miR-376c-3p hsa-miR-605-5p hsa-miR-644a hsa-miR-7-2-3p hsa-miR-7153-5p hsa-miR-766-3p
